Set: RNMTL1
Species: Homo sapiens
Database: Enrichr library BioPlex 2017
Set type: proteins that physically interact with the named protein or belong to its complex
Resource: http://bioplex.hms.harvard.edu/

Genes (24):
- ATPAF2 (ATP synthase mitochondrial F1 complex assembly factor 2)
- CLEC3A (C-type lectin domain family 3 member A)
- CPT2 (carnitine palmitoyltransferase 2)
- KLHL42 (kelch like family member 42)
- LUC7L (LUC7 like)
- MALSU1 (mitochondrial assembly of ribosomal large subunit 1)
- MRPL28 (mitochondrial ribosomal protein L28)
- MRPL39 (mitochondrial ribosomal protein L39)
- MRPL4 (mitochondrial ribosomal protein L4)
- MRPL42 (mitochondrial ribosomal protein L42)
- MRPL47 (mitochondrial ribosomal protein L47)
- MRPL50 (mitochondrial ribosomal protein L50)
- MRPS30 (mitochondrial ribosomal protein S30)
- MTIF2 (mitochondrial translational initiation factor 2)
- NDUFAF7 (NADH:ubiquinone oxidoreductase complex assembly factor 7)
- NDUFS6 (NADH:ubiquinone oxidoreductase subunit S6)
- PMPCA (peptidase, mitochondrial processing subunit alpha)
- PMPCB (peptidase, mitochondrial processing subunit beta)
- PTER (phosphotriesterase related)
- RPLP0 (ribosomal protein lateral stalk subunit P0)
- SEC24B (SEC24 homolog B, COPII component)
- UHRF1 (ubiquitin like with PHD and ring finger domains 1)
- ZBTB35 (zinc finger and BTB domain containing 35)
- ZNF512 (zinc finger protein 512)
